Organism: Mus musculus
Source: Enrichr library MGI Mammalian Phenotype Level 4 2024
Set type: genes associated with a phenotype
Resource: http://www.informatics.jax.org/

Genes (14):
Best1, Bmp4, Cdkn2a, Cfh, Rho, Efemp1, Ldlr, Mitf, Pdgfrb, Prkcq, Rpl24, Slc4a5, Sparc, Stk35

Gene set: Retina Detachment MP:0003099
